microRNA set: Hepatitis B (part 2 of 2)
Species: Homo sapiens
Database: miEAA, KEGG mature

microRNAs, continued:
hsa-miR-4728-3p, hsa-miR-4728-5p, hsa-miR-4731-3p, hsa-miR-4731-5p, hsa-miR-4732-3p, hsa-miR-4732-5p, hsa-miR-4733-3p, hsa-miR-4735-3p, hsa-miR-4735-5p, hsa-miR-4736, hsa-miR-4737, hsa-miR-4738-3p, hsa-miR-4739, hsa-miR-4741, hsa-miR-4742-3p, hsa-miR-4743-5p, hsa-miR-4745-5p, hsa-miR-4747-5p, hsa-miR-4749-5p, hsa-miR-4750-3p, hsa-miR-4753-3p, hsa-miR-4753-5p, hsa-miR-4755-3p, hsa-miR-4755-5p, hsa-miR-4756-3p,
hsa-miR-4756-5p, hsa-miR-4757-3p, hsa-miR-4757-5p, hsa-miR-4758-5p, hsa-miR-4760-3p, hsa-miR-4760-5p, hsa-miR-4761-3p, hsa-miR-4761-5p, hsa-miR-4762-3p, hsa-miR-4762-5p, hsa-miR-4763-3p, hsa-miR-4763-5p, hsa-miR-4765, hsa-miR-4768-3p, hsa-miR-4768-5p, hsa-miR-4769-3p, hsa-miR-4769-5p, hsa-miR-4770, hsa-miR-4772-3p, hsa-miR-4772-5p, hsa-miR-4773, hsa-miR-4774-3p, hsa-miR-4774-5p, hsa-miR-4775, hsa-miR-4777-5p,
hsa-miR-4778-3p, hsa-miR-4778-5p, hsa-miR-4779, hsa-miR-4780, hsa-miR-4781-3p, hsa-miR-4783-5p, hsa-miR-4784, hsa-miR-4786-5p, hsa-miR-4789-3p, hsa-miR-4789-5p, hsa-miR-4793-3p, hsa-miR-4793-5p, hsa-miR-4794, hsa-miR-4795-3p, hsa-miR-4795-5p, hsa-miR-4796-3p, hsa-miR-4797-3p, hsa-miR-4797-5p, hsa-miR-4798-3p, hsa-miR-4799-3p, hsa-miR-4799-5p, hsa-miR-4801, hsa-miR-4804-3p, hsa-miR-483-3p, hsa-miR-483-5p,
hsa-miR-484, hsa-miR-485-3p, hsa-miR-485-5p, hsa-miR-486-3p, hsa-miR-486-5p, hsa-miR-487a-3p, hsa-miR-487b-3p, hsa-miR-488-3p, hsa-miR-488-5p, hsa-miR-489-3p, hsa-miR-490-3p, hsa-miR-490-5p, hsa-miR-491-5p, hsa-miR-492, hsa-miR-493-3p, hsa-miR-493-5p, hsa-miR-494-3p, hsa-miR-495-3p, hsa-miR-496, hsa-miR-497-3p, hsa-miR-497-5p, hsa-miR-498-5p, hsa-miR-4999-3p, hsa-miR-4999-5p, hsa-miR-499a-3p,
hsa-miR-499a-5p, hsa-miR-499b-3p, hsa-miR-5000-3p, hsa-miR-5000-5p, hsa-miR-5001-3p, hsa-miR-5001-5p, hsa-miR-5002-5p, hsa-miR-5003-5p, hsa-miR-5006-3p, hsa-miR-5006-5p, hsa-miR-5007-5p, hsa-miR-5008-5p, hsa-miR-5009-3p, hsa-miR-5009-5p, hsa-miR-500a-3p, hsa-miR-500a-5p, hsa-miR-500b-3p, hsa-miR-500b-5p, hsa-miR-501-5p, hsa-miR-5010-3p, hsa-miR-5010-5p, hsa-miR-5011-3p, hsa-miR-5011-5p, hsa-miR-503-3p, hsa-miR-503-5p,
hsa-miR-504-3p, hsa-miR-504-5p, hsa-miR-505-3p, hsa-miR-505-5p, hsa-miR-506-3p, hsa-miR-506-5p, hsa-miR-507, hsa-miR-508-3p, hsa-miR-508-5p, hsa-miR-5088-3p, hsa-miR-5088-5p, hsa-miR-5089-3p, hsa-miR-5089-5p, hsa-miR-509-3-5p, hsa-miR-509-3p, hsa-miR-509-5p, hsa-miR-5093, hsa-miR-5094, hsa-miR-510-3p, hsa-miR-510-5p, hsa-miR-511-3p, hsa-miR-512-3p, hsa-miR-512-5p, hsa-miR-513a-3p, hsa-miR-513a-5p,
hsa-miR-513b-3p, hsa-miR-513b-5p, hsa-miR-513c-3p, hsa-miR-513c-5p, hsa-miR-514a-3p, hsa-miR-514a-5p, hsa-miR-514b-3p, hsa-miR-514b-5p, hsa-miR-515-3p, hsa-miR-515-5p, hsa-miR-516a-3p, hsa-miR-516a-5p, hsa-miR-516b-3p, hsa-miR-517-5p, hsa-miR-517a-3p, hsa-miR-517c-3p, hsa-miR-5186, hsa-miR-5187-3p, hsa-miR-5187-5p, hsa-miR-5189-5p, hsa-miR-518a-5p, hsa-miR-518c-3p, hsa-miR-518c-5p, hsa-miR-518d-5p, hsa-miR-518e-5p,
hsa-miR-518f-5p, hsa-miR-5190, hsa-miR-5191, hsa-miR-5193, hsa-miR-5194, hsa-miR-5195-5p, hsa-miR-5196-3p, hsa-miR-5196-5p, hsa-miR-5197-3p, hsa-miR-5197-5p, hsa-miR-519a-3p, hsa-miR-519a-5p, hsa-miR-519b-3p, hsa-miR-519b-5p, hsa-miR-519c-3p, hsa-miR-519c-5p, hsa-miR-519d-3p, hsa-miR-519d-5p, hsa-miR-519e-3p, hsa-miR-519e-5p, hsa-miR-520a-3p, hsa-miR-520a-5p, hsa-miR-520b-3p, hsa-miR-520c-3p, hsa-miR-520c-5p,
hsa-miR-520d-3p, hsa-miR-520d-5p, hsa-miR-520e-3p, hsa-miR-520f-5p, hsa-miR-520g-3p, hsa-miR-520g-5p, hsa-miR-520h, hsa-miR-522-3p, hsa-miR-522-5p, hsa-miR-523-5p, hsa-miR-524-5p, hsa-miR-525-5p, hsa-miR-526a-5p, hsa-miR-526b-3p, hsa-miR-526b-5p, hsa-miR-527, hsa-miR-532-3p, hsa-miR-532-5p, hsa-miR-539-3p, hsa-miR-541-3p, hsa-miR-541-5p, hsa-miR-542-3p, hsa-miR-543, hsa-miR-544a, hsa-miR-544b,
hsa-miR-545-3p, hsa-miR-545-5p, hsa-miR-548a-3p, hsa-miR-548a-5p, hsa-miR-548aa, hsa-miR-548ab, hsa-miR-548ac, hsa-miR-548ad-5p, hsa-miR-548ae-3p, hsa-miR-548ae-5p, hsa-miR-548ah-3p, hsa-miR-548ah-5p, hsa-miR-548aj-3p, hsa-miR-548aj-5p, hsa-miR-548ak, hsa-miR-548am-3p, hsa-miR-548am-5p, hsa-miR-548an, hsa-miR-548ap-3p, hsa-miR-548ap-5p, hsa-miR-548aq-3p, hsa-miR-548aq-5p, hsa-miR-548ar-3p, hsa-miR-548ar-5p, hsa-miR-548as-3p,
hsa-miR-548as-5p, hsa-miR-548at-5p, hsa-miR-548au-3p, hsa-miR-548au-5p, hsa-miR-548av-3p, hsa-miR-548av-5p, hsa-miR-548aw, hsa-miR-548ay-5p, hsa-miR-548az-3p, hsa-miR-548az-5p, hsa-miR-548b-3p, hsa-miR-548b-5p, hsa-miR-548bb-3p, hsa-miR-548bb-5p, hsa-miR-548c-3p, hsa-miR-548c-5p, hsa-miR-548d-3p, hsa-miR-548d-5p, hsa-miR-548e-3p, hsa-miR-548e-5p, hsa-miR-548f-3p, hsa-miR-548f-5p, hsa-miR-548g-3p, hsa-miR-548g-5p, hsa-miR-548h-3p,
hsa-miR-548h-5p, hsa-miR-548i, hsa-miR-548j-3p, hsa-miR-548j-5p, hsa-miR-548k, hsa-miR-548l, hsa-miR-548m, hsa-miR-548n, hsa-miR-548o-3p, hsa-miR-548o-5p, hsa-miR-548p, hsa-miR-548s, hsa-miR-548t-3p, hsa-miR-548t-5p, hsa-miR-548u, hsa-miR-548v, hsa-miR-548w, hsa-miR-548x-3p, hsa-miR-548x-5p, hsa-miR-548y, hsa-miR-548z, hsa-miR-550a-3p, hsa-miR-551b-5p, hsa-miR-552-3p, hsa-miR-552-5p,
hsa-miR-555, hsa-miR-556-3p, hsa-miR-557, hsa-miR-5571-3p, hsa-miR-5571-5p, hsa-miR-5572, hsa-miR-5579-3p, hsa-miR-558, hsa-miR-5580-3p, hsa-miR-5580-5p, hsa-miR-5581-3p, hsa-miR-5581-5p, hsa-miR-5582-3p, hsa-miR-5582-5p, hsa-miR-5583-3p, hsa-miR-5584-5p, hsa-miR-5585-3p, hsa-miR-5585-5p, hsa-miR-5586-3p, hsa-miR-5586-5p, hsa-miR-5587-3p, hsa-miR-5587-5p, hsa-miR-5588-3p, hsa-miR-5588-5p, hsa-miR-5589-3p,
hsa-miR-5589-5p, hsa-miR-559, hsa-miR-5590-3p, hsa-miR-5591-3p, hsa-miR-5591-5p, hsa-miR-561-3p, hsa-miR-562, hsa-miR-564, hsa-miR-567, hsa-miR-568, hsa-miR-5680, hsa-miR-5681a, hsa-miR-5681b, hsa-miR-5682, hsa-miR-5685, hsa-miR-5688, hsa-miR-569, hsa-miR-5690, hsa-miR-5692a, hsa-miR-5693, hsa-miR-5696, hsa-miR-5698, hsa-miR-570-3p, hsa-miR-5701, hsa-miR-5702,
hsa-miR-5703, hsa-miR-571, hsa-miR-572, hsa-miR-573, hsa-miR-574-3p, hsa-miR-574-5p, hsa-miR-575, hsa-miR-576-3p, hsa-miR-576-5p, hsa-miR-577, hsa-miR-578, hsa-miR-5787, hsa-miR-579-3p, hsa-miR-580-5p, hsa-miR-581, hsa-miR-582-5p, hsa-miR-583, hsa-miR-584-5p, hsa-miR-585-3p, hsa-miR-585-5p, hsa-miR-586, hsa-miR-588, hsa-miR-589-3p, hsa-miR-590-3p, hsa-miR-590-5p,
hsa-miR-591, hsa-miR-592, hsa-miR-593-3p, hsa-miR-595, hsa-miR-596, hsa-miR-597-5p, hsa-miR-599, hsa-miR-601, hsa-miR-603, hsa-miR-605-5p, hsa-miR-606, hsa-miR-6068, hsa-miR-6069, hsa-miR-607, hsa-miR-6072, hsa-miR-6073, hsa-miR-6074, hsa-miR-6076, hsa-miR-6077, hsa-miR-6079, hsa-miR-608, hsa-miR-6080, hsa-miR-6081, hsa-miR-6083, hsa-miR-6085,
hsa-miR-6086, hsa-miR-6088, hsa-miR-6089, hsa-miR-610, hsa-miR-612, hsa-miR-6124, hsa-miR-6127, hsa-miR-6129, hsa-miR-613, hsa-miR-6130, hsa-miR-6131, hsa-miR-6132, hsa-miR-6133, hsa-miR-6134, hsa-miR-615-3p, hsa-miR-615-5p, hsa-miR-616-3p, hsa-miR-616-5p, hsa-miR-6165, hsa-miR-618, hsa-miR-619-3p, hsa-miR-619-5p, hsa-miR-620, hsa-miR-622, hsa-miR-623,
hsa-miR-624-3p, hsa-miR-624-5p, hsa-miR-625-3p, hsa-miR-627-3p, hsa-miR-627-5p, hsa-miR-628-3p, hsa-miR-628-5p, hsa-miR-629-3p, hsa-miR-630, hsa-miR-631, hsa-miR-633, hsa-miR-635, hsa-miR-636, hsa-miR-637, hsa-miR-638, hsa-miR-639, hsa-miR-640, hsa-miR-641, hsa-miR-642a-3p, hsa-miR-642a-5p, hsa-miR-642b-3p, hsa-miR-642b-5p, hsa-miR-643, hsa-miR-644a, hsa-miR-645,
hsa-miR-646, hsa-miR-647, hsa-miR-6499-3p, hsa-miR-6499-5p, hsa-miR-650, hsa-miR-6500-3p, hsa-miR-6500-5p, hsa-miR-6501-3p, hsa-miR-6501-5p, hsa-miR-6503-3p, hsa-miR-6503-5p, hsa-miR-6504-3p, hsa-miR-6505-5p, hsa-miR-6506-5p, hsa-miR-6507-3p, hsa-miR-6507-5p, hsa-miR-6508-3p, hsa-miR-6508-5p, hsa-miR-6509-3p, hsa-miR-651-3p, hsa-miR-651-5p, hsa-miR-6510-5p, hsa-miR-6511a-3p, hsa-miR-6511a-5p, hsa-miR-6511b-3p,
hsa-miR-6511b-5p, hsa-miR-6512-3p, hsa-miR-6512-5p, hsa-miR-6513-3p, hsa-miR-6513-5p, hsa-miR-6514-3p, hsa-miR-6515-3p, hsa-miR-6516-3p, hsa-miR-6516-5p, hsa-miR-653-3p, hsa-miR-653-5p, hsa-miR-654-3p, hsa-miR-654-5p, hsa-miR-655-3p, hsa-miR-655-5p, hsa-miR-656-3p, hsa-miR-657, hsa-miR-658, hsa-miR-660-3p, hsa-miR-660-5p, hsa-miR-661, hsa-miR-662, hsa-miR-663a, hsa-miR-664a-3p, hsa-miR-664a-5p,
hsa-miR-664b-3p, hsa-miR-664b-5p, hsa-miR-665, hsa-miR-668-3p, hsa-miR-670-3p, hsa-miR-671-5p, hsa-miR-6715a-3p, hsa-miR-6715b-3p, hsa-miR-6715b-5p, hsa-miR-6716-5p, hsa-miR-6718-5p, hsa-miR-6720-5p, hsa-miR-6721-5p, hsa-miR-6722-3p, hsa-miR-6726-5p, hsa-miR-6727-3p, hsa-miR-6728-3p, hsa-miR-6728-5p, hsa-miR-6729-3p, hsa-miR-6731-3p, hsa-miR-6731-5p, hsa-miR-6732-3p, hsa-miR-6732-5p, hsa-miR-6733-5p, hsa-miR-6734-3p,
hsa-miR-6734-5p, hsa-miR-6735-3p, hsa-miR-6735-5p, hsa-miR-6736-3p, hsa-miR-6737-5p, hsa-miR-6738-5p, hsa-miR-6739-5p, hsa-miR-6740-5p, hsa-miR-6741-3p, hsa-miR-6742-3p, hsa-miR-6742-5p, hsa-miR-6743-5p, hsa-miR-6744-3p, hsa-miR-6744-5p, hsa-miR-6745, hsa-miR-6746-5p, hsa-miR-6747-3p, hsa-miR-6747-5p, hsa-miR-6748-5p, hsa-miR-6749-3p, hsa-miR-6749-5p, hsa-miR-675-5p, hsa-miR-6751-5p, hsa-miR-6752-3p, hsa-miR-6752-5p,
hsa-miR-6753-3p, hsa-miR-6753-5p, hsa-miR-6754-5p, hsa-miR-6755-5p, hsa-miR-6756-3p, hsa-miR-6756-5p, hsa-miR-6757-3p, hsa-miR-6757-5p, hsa-miR-6758-3p, hsa-miR-6758-5p, hsa-miR-6759-3p, hsa-miR-6759-5p, hsa-miR-6760-3p, hsa-miR-6760-5p, hsa-miR-6761-5p, hsa-miR-6762-3p, hsa-miR-6762-5p, hsa-miR-6763-5p, hsa-miR-6764-3p, hsa-miR-6764-5p, hsa-miR-6765-3p, hsa-miR-6765-5p, hsa-miR-6766-5p, hsa-miR-6768-3p, hsa-miR-6768-5p,
hsa-miR-6769a-3p, hsa-miR-6769a-5p, hsa-miR-6769b-3p, hsa-miR-6769b-5p, hsa-miR-6770-3p, hsa-miR-6770-5p, hsa-miR-6771-5p, hsa-miR-6773-3p, hsa-miR-6774-5p, hsa-miR-6776-3p, hsa-miR-6777-3p, hsa-miR-6778-3p, hsa-miR-6778-5p, hsa-miR-6779-3p, hsa-miR-6779-5p, hsa-miR-6780a-3p, hsa-miR-6780a-5p, hsa-miR-6780b-3p, hsa-miR-6780b-5p, hsa-miR-6781-3p, hsa-miR-6781-5p, hsa-miR-6783-3p, hsa-miR-6783-5p, hsa-miR-6784-3p, hsa-miR-6785-5p,
hsa-miR-6786-3p, hsa-miR-6786-5p, hsa-miR-6787-3p, hsa-miR-6787-5p, hsa-miR-6788-5p, hsa-miR-6789-3p, hsa-miR-6789-5p, hsa-miR-6790-3p, hsa-miR-6790-5p, hsa-miR-6791-3p, hsa-miR-6791-5p, hsa-miR-6792-3p, hsa-miR-6792-5p, hsa-miR-6794-5p, hsa-miR-6795-3p, hsa-miR-6795-5p, hsa-miR-6796-5p, hsa-miR-6797-3p, hsa-miR-6797-5p, hsa-miR-6798-5p, hsa-miR-6799-5p, hsa-miR-6800-5p, hsa-miR-6801-5p, hsa-miR-6802-3p, hsa-miR-6802-5p,
hsa-miR-6803-3p, hsa-miR-6803-5p, hsa-miR-6804-3p, hsa-miR-6804-5p, hsa-miR-6805-5p, hsa-miR-6806-5p, hsa-miR-6807-5p, hsa-miR-6808-3p, hsa-miR-6808-5p, hsa-miR-6809-3p, hsa-miR-6810-5p, hsa-miR-6811-3p, hsa-miR-6811-5p, hsa-miR-6812-5p, hsa-miR-6813-5p, hsa-miR-6814-5p, hsa-miR-6815-5p, hsa-miR-6816-3p, hsa-miR-6816-5p, hsa-miR-6817-3p, hsa-miR-6817-5p, hsa-miR-6818-3p, hsa-miR-6818-5p, hsa-miR-6819-3p, hsa-miR-6819-5p,
hsa-miR-6820-3p, hsa-miR-6820-5p, hsa-miR-6821-3p, hsa-miR-6821-5p, hsa-miR-6823-5p, hsa-miR-6824-3p, hsa-miR-6825-5p, hsa-miR-6826-3p, hsa-miR-6827-5p, hsa-miR-6828-3p, hsa-miR-6828-5p, hsa-miR-6829-3p, hsa-miR-6829-5p, hsa-miR-6830-5p, hsa-miR-6831-3p, hsa-miR-6831-5p, hsa-miR-6832-3p, hsa-miR-6832-5p, hsa-miR-6833-3p, hsa-miR-6833-5p, hsa-miR-6834-5p, hsa-miR-6835-3p, hsa-miR-6835-5p, hsa-miR-6836-3p, hsa-miR-6836-5p,
hsa-miR-6837-5p, hsa-miR-6838-5p, hsa-miR-6840-3p, hsa-miR-6841-5p, hsa-miR-6842-3p, hsa-miR-6842-5p, hsa-miR-6843-3p, hsa-miR-6845-3p, hsa-miR-6845-5p, hsa-miR-6846-3p, hsa-miR-6846-5p, hsa-miR-6847-3p, hsa-miR-6847-5p, hsa-miR-6848-3p, hsa-miR-6848-5p, hsa-miR-6849-3p, hsa-miR-6851-5p, hsa-miR-6852-3p, hsa-miR-6852-5p, hsa-miR-6853-5p, hsa-miR-6854-3p, hsa-miR-6854-5p, hsa-miR-6855-5p, hsa-miR-6856-3p, hsa-miR-6856-5p,
hsa-miR-6857-5p, hsa-miR-6858-3p, hsa-miR-6858-5p, hsa-miR-6859-3p, hsa-miR-6859-5p, hsa-miR-6860, hsa-miR-6861-5p, hsa-miR-6862-3p, hsa-miR-6862-5p, hsa-miR-6864-3p, hsa-miR-6865-3p, hsa-miR-6865-5p, hsa-miR-6866-3p, hsa-miR-6866-5p, hsa-miR-6867-3p, hsa-miR-6867-5p, hsa-miR-6868-3p, hsa-miR-6868-5p, hsa-miR-6869-5p, hsa-miR-6870-5p, hsa-miR-6871-3p, hsa-miR-6871-5p, hsa-miR-6872-3p, hsa-miR-6873-3p, hsa-miR-6873-5p,
hsa-miR-6874-5p, hsa-miR-6875-3p, hsa-miR-6875-5p, hsa-miR-6876-5p, hsa-miR-6877-3p, hsa-miR-6877-5p, hsa-miR-6878-3p, hsa-miR-6878-5p, hsa-miR-6879-5p, hsa-miR-6880-5p, hsa-miR-6881-3p, hsa-miR-6882-3p, hsa-miR-6882-5p, hsa-miR-6883-3p, hsa-miR-6883-5p, hsa-miR-6884-5p, hsa-miR-6885-3p, hsa-miR-6885-5p, hsa-miR-6886-3p, hsa-miR-6887-3p, hsa-miR-6887-5p, hsa-miR-6888-3p, hsa-miR-6888-5p, hsa-miR-6890-3p, hsa-miR-6890-5p,
hsa-miR-6891-3p, hsa-miR-6891-5p, hsa-miR-6892-3p, hsa-miR-6893-3p, hsa-miR-6893-5p, hsa-miR-6894-3p, hsa-miR-6894-5p, hsa-miR-6895-3p, hsa-miR-7-1-3p, hsa-miR-7-2-3p, hsa-miR-7-5p, hsa-miR-708-3p, hsa-miR-708-5p, hsa-miR-7106-5p, hsa-miR-7107-3p, hsa-miR-7107-5p, hsa-miR-7109-3p, hsa-miR-7109-5p, hsa-miR-7110-3p, hsa-miR-7110-5p, hsa-miR-7111-3p, hsa-miR-7111-5p, hsa-miR-7113-3p, hsa-miR-7113-5p, hsa-miR-7114-3p,
hsa-miR-7114-5p, hsa-miR-7150, hsa-miR-7151-3p, hsa-miR-7152-3p, hsa-miR-7152-5p, hsa-miR-7154-3p, hsa-miR-7154-5p, hsa-miR-7155-5p, hsa-miR-7157-5p, hsa-miR-7158-3p, hsa-miR-7158-5p, hsa-miR-7159-3p, hsa-miR-7159-5p, hsa-miR-7160-5p, hsa-miR-7161-5p, hsa-miR-7162-3p, hsa-miR-7162-5p, hsa-miR-744-3p, hsa-miR-744-5p, hsa-miR-7515, hsa-miR-758-3p, hsa-miR-760, hsa-miR-761, hsa-miR-762, hsa-miR-764,
hsa-miR-765, hsa-miR-766-3p, hsa-miR-766-5p, hsa-miR-767-3p, hsa-miR-767-5p, hsa-miR-769-3p, hsa-miR-769-5p, hsa-miR-770-5p, hsa-miR-7702, hsa-miR-7703, hsa-miR-7704, hsa-miR-7705, hsa-miR-7843-5p, hsa-miR-7844-5p, hsa-miR-7845-5p, hsa-miR-7847-3p, hsa-miR-7849-3p, hsa-miR-7850-5p, hsa-miR-7851-3p, hsa-miR-7853-5p, hsa-miR-7854-3p, hsa-miR-7855-5p, hsa-miR-7856-5p, hsa-miR-7973, hsa-miR-7974,
hsa-miR-7975, hsa-miR-7976, hsa-miR-7977, hsa-miR-802, hsa-miR-8052, hsa-miR-8054, hsa-miR-8055, hsa-miR-8056, hsa-miR-8057, hsa-miR-8058, hsa-miR-8059, hsa-miR-8060, hsa-miR-8061, hsa-miR-8062, hsa-miR-8063, hsa-miR-8065, hsa-miR-8066, hsa-miR-8067, hsa-miR-8068, hsa-miR-8071, hsa-miR-8073, hsa-miR-8074, hsa-miR-8076, hsa-miR-8077, hsa-miR-8078,
hsa-miR-8079, hsa-miR-8080, hsa-miR-8081, hsa-miR-8082, hsa-miR-8083, hsa-miR-8084, hsa-miR-8085, hsa-miR-8086, hsa-miR-8087, hsa-miR-8485, hsa-miR-873-3p, hsa-miR-873-5p, hsa-miR-874-3p, hsa-miR-875-5p, hsa-miR-877-3p, hsa-miR-877-5p, hsa-miR-885-3p, hsa-miR-885-5p, hsa-miR-887-3p, hsa-miR-887-5p, hsa-miR-888-5p, hsa-miR-889-3p, hsa-miR-889-5p, hsa-miR-890, hsa-miR-891a-3p,
hsa-miR-891a-5p, hsa-miR-891b, hsa-miR-892a, hsa-miR-892b, hsa-miR-892c-3p, hsa-miR-892c-5p, hsa-miR-9-3p, hsa-miR-9-5p, hsa-miR-920, hsa-miR-922, hsa-miR-924, hsa-miR-92a-1-5p, hsa-miR-92a-2-5p, hsa-miR-92a-3p, hsa-miR-92b-3p, hsa-miR-92b-5p, hsa-miR-93-3p, hsa-miR-93-5p, hsa-miR-933, hsa-miR-934, hsa-miR-935, hsa-miR-936, hsa-miR-937-5p, hsa-miR-938, hsa-miR-939-3p,
hsa-miR-939-5p, hsa-miR-940, hsa-miR-941, hsa-miR-942-3p, hsa-miR-942-5p, hsa-miR-944, hsa-miR-95-3p, hsa-miR-95-5p, hsa-miR-9500, hsa-miR-96-3p, hsa-miR-96-5p, hsa-miR-98-3p, hsa-miR-98-5p, hsa-miR-99a-5p
